Organism: Homo sapiens
Source: ChEA3 tissue library, skin
Content: genes co-expressed with the factor in samples of this tissue

Co-expressed genes (300):
CA5A, ZBTB8B, ZNF844, NIBAN3, C5AR2, F2RL3, SAG, RP11-307A17.2, ZNF556, SLC35E3, FRRS1L, SSTR2, ZNF382, ZNF713, ZNF383, ZNF793, NPFFR1, TRIM73, AP4S1, MCF2L2, RP11-286N22.8, ZNF785, RP5-1000K24.2, PTGES3L, CTCFL,
RP11-169L17.3, HCAR1, GALR1, ACBD7, KIR3DX1, TMEM213, IYD, ZNF891, FCAR, EYS, HAMP, PDE4C, TSLIG3C, ZNF774, SCIMP, ZNF554, RP11-586D19.1, ZNF506, PPP5D1P, MORN3, SPIB, PKD1L2, FAM221A, C2orf81, RP11-153M7.3,
TOGARAM2, PLEKHD1, ZNF665, TCF23, KIF6, ADGRD2, A1BG, MEFV, NCMAP, OLA1P3, RPS6KA5, ZNF765, NUGGC, ZKSCAN3, ABHD1, IL12RB1, MPLKIP, CATSPERG, TPTE2P2, SLC14A2, DACT3, AC156455.2, GFI1B, MRPS17P1, PTCHD1,
RASGRP3, GTF2IRD2, CNKSR3, CDKL5, SPATA6L, CTD-2554C21.2, CHST6, CHRNA7, SCN3B, ASB18, CTD-2521M24.4, CFAP92, TMEM266, ATP1A4, PDCD6IPP2, FAM227A, KLB, PDE6A, CFAP74, CHST12, AC073065.3, USHBP1, ZNF674, TMC2, MOBP,
KCNA7, GLIPR1L2, ZNF101, YWHAQP5, BCL2L15, RP11-646I6.3, MTO1, LRRC57, RP11-44F14.1, LY9, CDC20B, EFCAB3, AC110926.4, SMIM31, SERPINA10, PRR19, RP11-124D2.7, ZNF169, ZNF766, TMEM192, TMEM236, CCDC198, C4orf36, CYP1A2, MYT1L,
UNC13C, GEMIN6, WDR31, SV2C, SVOP, NLRP12, SLC60A2, SLC28A2, CRX, C2orf92, FBXO24, MGAT4C, DGKB, GOLGA6L22, COL28A1, RP11-153I24.5, ACSM2B, AGXT, ANKRD62, PDZD7, CCDC30, OR51E2, PSPN, ZBTB8A, KLHL33,
LRRC74B, LINC02898, CTB-134H23.3, C4BPB, CDH7, SLC11A1, FFAR4, CEACAM22P, CTRC, ZNF26, SCAND2P, EFCAB12, ZNF8, ZNF19, P2RX5-TAX1BP3, NMNAT1, SLC26A8, KLRD1, ZBTB25, RP11-111M22.2, RP11-566K19.12, PCDHA4, L2HGDH, CLNK, BCL2L14,
CFAP97D1, MBD5, ST18, RP11-1016B18.1, USP8, LILRA6, MTFMT, HINFP, RNF125, SLC19A3, CTC-281F24.3, ZIK1P1, NR5A2, PTGR2, TMEM78, TLCD2, XKR9, SPACA6, RIMS2, AKAP5, CATSPERB, CABP4, LGSN, WHAMMP2, RP11-809N15.3,
GSG1, XPNPEP3, SPIRE2, SLC52A1, CRPPA, SYT5, ADGRG2, CAPS, WNT9B, KIAA2012, RP11-15G8.1, AC016712.1, AGBL4, BEND2, NKAP, CYP3A43, LRTOMT, ABCC6, DFFB, METTL2B, TAF8, SLC25A16, STRC, CREG2, HTRA4,
AP3B2, PABIR3, ZNF829, ZNF70, RP11-58E21.1, CACNG8, ADH4, ZC3H12D, ZNF527, STMND1, CRYBB2P1, XKR4, AP006285.1, AP006285.2, AC063976.7, NEK5, LA16C-431H6.6, SLC5A5, CEP43, CIBAR1P2, KCNB1, MAPT, ZNF99, LDHAL6CP, ZNF490,
RBM22P2, RP11-583F2.1, RP11-624J6.2, KCNK3, SCAI, DRAXIN, ZNF345, GP2, CATIP, TLCD3B, POU5F2, SIGLEC10, EXD1, FFAR2, LAIR1, LRCH3, SLA2, SFXN2, ZNF587, SPN, MSANTD1, IZUMO2, LILRB1, SLC27A5, SULT2A1,
CCDC90B, SLC13A5, ZFP14, TFPI, VSIG1, ACOT11, POLN, WHAMMP3, EML6, BTNL9, ZNF154, GVQW1, AC005176.2, LILRA2, LRRD1, ADAMTSL3, LHFPL5, PGM5P2, YAF2, ASB3, LINC03042, SEPTIN14, RHBG, MKRN9P, DRC8

Transcription factor: ZNF347 (zinc finger protein 347)
